salivary gland
Mus musculus, TISSUES (Jensen lab), knowledge channel; confidence from 1 to 5

The glands of the oral cavity whose combined secretion constitutes the saliva.

Identifier: BTO:0001203
Parent terms: is a exocrine gland; part of mouth
Child terms with annotated genes: parotid gland (1); submandibular gland (11)
Aspect: BrendaTissueOBO

Genes annotated directly: confidence 4, UniProtKB-RC (88):
Poldip3, Banp, Smpd2, Patj, Ypel5, B3gnt6, Coq8a, Chia1, Atp5f1b, Bhlha15, Rasd2, Ncald, Polr3c, Hdac11, Akt2, Gtf2h4, Mrps31, Tuba1b, Fbxo44, Sin3b, Cpt1b, Man2c1, Mims2, Ube2e2, Morf4l1,
Ercc4, Nfkbil1, Amy1, Gars1, Acss1, Hsd3b5, Tmub1, Wdr5, Pip, Mylk2, Tbc1d10a, Bop1, Ap3s1, Loricrin, Fam3d, Supt5, Auh, Tspan10, Abhd14b, Polr3d, Nipsnap3b, Smr3a, Ticam1, Slc52a3, Bysl,
Cldn11, Septin6, Ddx27, Lman1l, Sik3, Btg1, Gfpt1, Hnrnpd, Ndufb7, Mup4, Prelp, Slc35h1, Erp44, Ppp1r1b, Vps11, Pigq, Flvcr2, Sfi1, Aldh7a1, Smoc2, Ahdc1, Gnas, Cln8, Trp53rkb, Kdm4c,
Cryzl1, Carhsp1, Rpl22, Bphl, Gpi1, Chad, Uck1, Usp3, Cyp2d10, Ogdh, Eif2b4, Parvg, Ubl7

Further genes annotated to more specific terms (11):
- Bpifa2 (BPI fold containing family A, member 2)
- Crisp1 (cysteine-rich secretory protein 1)
- Crisp3 (cysteine-rich secretory protein 3)
- Klk1 (kallikrein 1)
- Klk1b22 (kallikrein 1-related peptidase b22)
- Klk1b3 (kallikrein 1-related peptidase b3)
- Ngf (nerve growth factor)
- Snx30 (sorting nexin family member 30)
- St6galnac1 (ST6 (alpha-N-acetyl-neuraminyl-2,3-beta-galactosyl-1,3)-N-acetylgalactosaminide alpha-2,6-sialyltransferase 1)
- Timm8a1 (translocase of inner mitochondrial membrane 8A1)
- Tmem209 (transmembrane protein 209)
